Organism: Sus scrofa
Source: Gene Ontology annotations
Aspect: biological process
Evidence codes: IBA biological aspect of ancestor; IEA electronic annotation

Genes annotated directly (1):
- ZCCHC17 (zinc finger CCHC-type containing 17): involved in, IBA

Genes annotated directly: involved in, IEA (5):
- METTL4 (methyltransferase 4, N6-adenosine)
- METTL3 (methyltransferase 3, N6-adenosine-methyltransferase complex catalytic subunit)
- NAF1 (nuclear assembly factor 1 ribonucleoprotein)
- IGF2BP2 (insulin like growth factor 2 mRNA binding protein 2)
- PHAX (phosphorylated adaptor for RNA export)

Further genes annotated to more specific terms (48):
- PARN (poly(A)-specific ribonuclease)
- BOLL (boule homolog, RNA binding protein)
- RBM47 (RNA binding motif protein 47)
- AXIN2 (axin 2)
- MAPKAPK2 (MAPK activated protein kinase 2)
- LARP1 (La ribonucleoprotein 1, translational regulator)
- TENT5D (terminal nucleotidyltransferase 5D)
- METTL14 (methyltransferase 14, N6-adenosine-methyltransferase non-catalytic subunit)
- TRAF2 (TNF receptor associated factor 2)
- VIP (vasoactive intestinal peptide)
- ANGEL2 (angel homolog 2)
- FAM76B (family with sequence similarity 76 member B)
- IGF2BP3 (insulin like growth factor 2 mRNA binding protein 3)
- NOCT (nocturnin)
- PRRC2A (proline rich coiled-coil 2A)
- ELAVL4 (ELAV like RNA binding protein 4)
- THRAP3 (thyroid hormone receptor associated protein 3)
- TENT5A (terminal nucleotidyltransferase 5A)
- PABPC1 (poly(A) binding protein cytoplasmic 1)
- DHX9 (DExH-box helicase 9)
- CSDE1 (cold shock domain containing E1)
- YBX1 (Y-box binding protein 1)
- METTL1 (methyltransferase 1, tRNA methylguanosine)
- EIF4ENIF1 (eukaryotic translation initiation factor 4E nuclear import factor 1)
- QKI (QKI, KH domain containing RNA binding)
- GDNF (glial cell derived neurotrophic factor)
- IGF2BP1 (insulin like growth factor 2 mRNA binding protein 1)
- E2F1 (E2F transcription factor 1)
- ZC3H14 (zinc finger CCCH-type containing 14)
- TRAF5 (TNF receptor associated factor 5)
- MYD88 (MYD88 innate immune signal transduction adaptor)
- NRDE2 (NRDE-2, necessary for RNA interference, domain containing)
- DKC1 (dyskerin pseudouridine synthase 1)
- TENT5C (terminal nucleotidyltransferase 5C)
- TENT5B (terminal nucleotidyltransferase 5B)
- IKBKE (inhibitor of nuclear factor kappa B kinase subunit epsilon)
- LOC102165761 (heterogeneous nuclear ribonucleoprotein U)
- HNRNPD (heterogeneous nuclear ribonucleoprotein D)
- RBM24 (RNA binding motif protein 24)
- LARP1B (La ribonucleoprotein 1B)
- PAIP1 (poly(A) binding protein interacting protein 1)
- DND1 (DND microRNA-mediated repression inhibitor 1)
- FBLL1 (fibrillarin like rRNA 2'-O-methyltransferase 1)
- MEIOC (meiosis specific with coiled-coil domain)
- ADARB2 (adenosine deaminase RNA specific B2 (inactive))
- RNH1 (ribonuclease/angiogenin inhibitor 1)
- TARDBP (TAR DNA binding protein)
- TIRAP (TIR domain containing adaptor protein)

GO term: RNA stabilization
Prevention of degradation of RNA molecules.
Identifier: GO:0043489
Parent terms: is a regulation of RNA stability; is a negative regulation of RNA catabolic process
Child terms with annotated genes: tRNA stabilization (2); mRNA stabilization (45); telomerase RNA stabilization (3)
